mRNA 3'-end processing
Gallus gallus, Gene Ontology annotations

Any process involved in forming the mature 3' end of an mRNA molecule.

Identifier: GO:0031124
Synonyms: mRNA 3' end processing
Parent terms: is a mRNA processing; is a RNA 3'-end processing
Child terms with annotated genes: mRNA 3'-end processing by stem-loop binding and cleavage (8); mitochondrial mRNA 3'-end processing (1); mRNA alternative polyadenylation (3); co-transcriptional mRNA 3'-end processing, cleavage and polyadenylation pathway (6)
Aspect: biological process
Evidence codes: IBA biological aspect of ancestor; IEA electronic annotation; ISS sequence or structural similarity

Genes annotated directly (5):
- ZCCHC8 (zinc finger CCHC-type containing 8): involved in, IEA; ISS
- CPSF4 (cleavage and polyadenylation specific factor 4): involved in, IBA; IEA
- PAPD4 (poly(A) RNA polymerase D4, non-canonical): involved in, IBA; IEA
- CDC73 (cell division cycle 73): involved in, IEA; ISS
- A0A8V1AMD1: involved in, IBA; IEA

Genes annotated directly: involved in, IEA (14):
- CLP1 (cleavage and polyadenylation factor I subunit 1)
- CPSF2 (cleavage and polyadenylation specific factor 2)
- CPSF3 (cleavage and polyadenylation specific factor 3)
- CPSF7 (cleavage and polyadenylation specific factor 7)
- CSTF1 (cleavage stimulation factor subunit 1)
- CSTF2 (cleavage stimulation factor subunit 2)
- CSTF3 (cleavage stimulation factor subunit 3)
- LEO1 (LEO1 homolog, Paf1/RNA polymerase II complex component)
- NUDT21 (nudix hydrolase 21)
- PAF1 (PAF1 homolog, Paf1/RNA polymerase II complex component)
- PAPOLB (poly(A) polymerase beta)
- PCF11 (PCF11 cleavage and polyadenylation factor subunit)
- SSU72 (SSU72 homolog, RNA polymerase II CTD phosphatase)
- WDR33 (WD repeat domain 33)

Genes annotated directly: involved in, IBA (4):
- MTPAP (mitochondrial poly(A) polymerase)
- RPRD1A (regulation of nuclear pre-mRNA domain containing 1A)
- RPRD1B (regulation of nuclear pre-mRNA domain containing 1B)
- RPRD2 (regulation of nuclear pre-mRNA domain containing 2)

Further genes annotated to more specific terms (8):
SLBP, FIP1L1, CPSF6, LOC422901, FIP1L1L, LSM11, ANGEL2, LSM10
